# tRNA metabolic process

Organism: Homo sapiens
Source: Harmonizome dataset GO Biological Process Annotations 2025
Set type: biological process
Association: gene-biological process associations from curated gene annotations
Measurement: association by literature curation

The chemical reactions and pathways involving tRNA, transfer RNA, a class of relatively small RNA molecules responsible for mediating the insertion of amino acids into the sequence of nascent polypeptide chains during protein synthesis. Transfer RNA is characterized by the presence of many unusual minor bases, the function of which has not been completely established. (Gene Ontology, GO_0006399)

Genes (27):
DARS2, PYDC1, AARS1, GTF3C1, SLFN13, CTAG2, RPP30, YARS2, TSEN2, RPP21, SSB, BRF1, KARS1, FARS2, DTD1, METTL2B, METTL2A, POP7, TP53RK, DICER1, ADAT1, LAGE3, ELAC2, THG1L, ANG,
CTAG1A, DTD2

Link: http://amigo.geneontology.org/amigo/term/GO:0006399
